Organism: Homo sapiens
Source: ChEA3 tissue library, other lower GI
Content: genes co-expressed with the factor in samples of this tissue

Co-expressed genes (300):
ZZZ3 AQR BRWD1 TOGARAM1 SNX13 MED13 HACE1 RP11-536C10.3 CLASP2 ZNF638 STAG1 PPIP5K2 HECTD1 RICTOR ZNF644 NHLRC2 ZMYM2 RLF ATAD2B BRWD3 PDS5A DMXL1 UBR3 CAPN7 DICER1
FBXL4 RELCH PIK3C3 MKLN1 RALGAPA1 RGPD6 SMAD4 UBE3A LATS1 ZNF207 CHD1 BRAF DYRK1A ZBTB37 ATF7IP TRPM7 ZFP62 SMCHD1 SP3 ARHGAP5 DOP1A ZNF780A RANBP2 WAPL MON2
ZC3H11A USP33 TRAPPC11 ZNF12 PCM1 PTPN4 MATR3 USP37 RC3H1 ZNF780B ARFGEF1 ZNF484 CAND1 ZNF518B SOS2 RBM12B LTN1 MAP4K3 ATE1 SENP6 NCOA2 NCKAP1 LRP6 CLOCK ARID2
PPP6R3 ZBTB44 NCBP1 RAPGEF2 TRAPPC8 VPS54 BLTP1 RLIM ZNF17 ZDHHC21 DENND4C RASA1 RIF1 TBL1XR1 RC3H2 MIB1 PIK3C2A TRIM33 ZNF782 EPC2 TET2 MARCHF7 MED23 DIS3 PTBP2
PHF3 ZNF441 PHC3 UBR1 AVL9 UBR5 TENT2 STAG2 TPP2 PPM1A GPBP1 XPO4 HEATR5B KLHL11 FBXO38 ACAP2 ZNF227 NSD3 SP4 LNPEP ZFX CEP192 ZNF235 ZNF33B MARCHF6
LIN7C SF3B1 MAP2K4 PKN2 RAPGEF6 PIK3CA ZNF224 ZNF451 ZBED6 ZNF148 BMPR1A PTAR1 TOPBP1 UHRF2 MSH6 ICE1 N4BP2 RBM12 RPS6KC1 SNX14 MFN1 KLHL15 MLH3 ZNF33A ZNF678
ZBTB11 RASA2 ATP7A SOS1 SMAD2 ERCC6 ZBTB41 MALT1 ZNF594 UBA6 RB1CC1 TPR HNRNPLL ZNF417 TASOR ZSCAN30 RAB3GAP2 ALG10B OTULIN ANGEL2 MRPS30 USP34 TAS2R64P ZNF45 ZC3H11D
ATF2 RBM27 ZNF254 SLC35F5 MORC3 RNF169 ZNF841 ITCH UBE4A TMEM184C DZIP3 FER N4BP2L2 AKAP11 SPAG9 ARL5A ASH1L ICE2 ATXN7 CEP120 DMTF1 RTTN PIAS2 DHX15 SLC35A5
MGA MCM9 VPS8 ZNF654 SMARCAD1 ARHGAP19 ZFAND4 PUS7L TRIP11 PGBD2 KANSL1L SCAF8 PRDM5 HBS1L PCNX4 ERBIN ARHGEF12 SPAST TEX35 CRBN WASHC4 ARHGAP12 C9orf72 PCF11 SCAF11
TAS2R15P ZNF280D RAB11FIP1P1 CHML CDK13 NUP133 AC073052.1 ZNF28 OPA1 PHF20L1 ZNF420 IPO11 OGT ZNF75D PPP4R3A FBXO30 CRYBG3 MAP3K7 SPG11 UBR2 TRIM2 SCFD1 DCP2 AC000367.1 RUFY2
SCYL2 ATG2B DCLRE1A MAB21L3 UNC80 KDM6A USP24 PIGN TAS2R19 CPLANE1 LIN54 FAN1 ZYG11B PANK3 YTHDC2 USP15 WFDC11 USP45 FBXO3 AHCTF1 DLG1 RP11-749H20.3 RBM26 HECTD2 AL023806.1
REPS1 ZNF24 VCPIP1 NUP58 MAP3K2 KLHL7 ZNF627 ZFP28 STRN GPAM CDK17 DENND4A NUP54 SKIC3 FNBP1L KTN1 PGM3 BTBD1 AGTPBP1 OR11A1 PGAP1 MEX3C RNF138 WDR36 GNPTAB

Transcription factor: ZNF776 (zinc finger protein 776)
